Organism: Mus musculus
Source: miEAA, miRTarBase mature

microRNAs (2):
mmu-miR-26a-5p, mmu-miR-9-5p

microRNA set: Plbd2
